Disease: neovascular glaucoma
Species: Homo sapiens
Database: Alliance of Genome Resources disease annotations
Description: A glaucoma characterized by narrowing of the anterior chamber angle secondary to neovascularization along the iris and iridocorneal angle such that the aqueous fluid outflow is blocked and intraocular pressure becomes inappropriately elevated leading to optic nerve damage and visual field loss. Neovascular glaucoma has symptom progressive peripheral vision loss, decreased vision, and pain, redness, and headache in acute cases. Neovascular glaucoma can be related to abnormal angiogenesis with ischemic retinal diseases, inflammation, diabetes mellitus, intraocular malignancy, and autoimmune diseases.
Identifier: DOID:1687
Synonyms: neovascular glaucomas; secondary angle-closure glaucoma with rubeosis
Parent terms: is a glaucoma
Evidence codes: IEP expression pattern

Associated genes (3):
- EDN1 (endothelin 1): marker, IEP PMID:20373895
- IL6 (interleukin 6): marker, IEP PMID:10509659
- VEGFA (vascular endothelial growth factor A): marker, IEP PMID:9852717
